Disease: Coffin-Siris syndrome
Species: Homo sapiens
Database: Comparative Toxicogenomics Database
Identifier: MESH:C536436

Marker or mechanism genes (7):
- ARID1A (AT-rich interaction domain 1A): PMID 22426308
- ARID1B (AT-rich interaction domain 1B): PMID 22426308, 22426309
- SMARCA2 (SWI/SNF related BAF chromatin remodeling complex subunit ATPase 2): PMID 22426308
- SMARCA4 (SWI/SNF related BAF chromatin remodeling complex subunit ATPase 4): PMID 22426308
- SMARCB1 (SWI/SNF related BAF chromatin remodeling complex subunit B1): PMID 22426308
- SMARCE1 (SWI/SNF related BAF chromatin remodeling complex subunit E1): PMID 22426308
- SOX11 (SRY-box transcription factor 11): OMIM 615866
